Disease: cerebellar hypoplasia
Species: Danio rerio
Database: Alliance of Genome Resources disease annotations
Description: A cerebellar disease that is characterized by a cerebellum that is smaller than usual or not completely developed.
Identifier: DOID:0070338
Synonyms: congenital cerebellar hypoplasia
Parent terms: is a cerebellar disease; is a Nervous System Malformations; is a Developmental Disabilities
Child terms with annotated genes: cerebellar hyplasia/atrophy, epilepsy, and global developmental delay (2); lissencephaly 7 with cerebellar hypoplasia (1)
Evidence codes: IEA electronic annotation

Associated genes (8):
- pi4kab (phosphatidylinositol 4-kinase, catalytic, alpha b): implicated via orthology, IEA based on PI4KA (Hsa)
- nav2b (neuron navigator 2b): implicated via orthology, IEA based on Nav (Dme)
- ints8 (integrator complex subunit 8): implicated via orthology, IEA based on INTS8 (Hsa)
- nav1b (neuron navigator 1b): implicated via orthology, IEA based on Nav (Dme)
- pi4kaa (phosphatidylinositol 4-kinase, catalytic, alpha a): implicated via orthology, IEA based on PI4KA (Hsa)
- nav2a (neuron navigator 2a): implicated via orthology, IEA based on Nav (Dme)
- nav3 (neuron navigator 3): implicated via orthology, IEA based on Nav (Dme)
- exoc2 (exocyst complex component 2): implicated via orthology, IEA based on EXOC2 (Hsa)

Further genes annotated to more specific terms (3):
- cdk5 (cyclin dependent kinase 5)
- oxr1a (oxidation resistance 1a)
- oxr1b (oxidation resistance 1b)
